negative regulation of miRNA metabolic process
Drosophila melanogaster, Gene Ontology annotations

Any process that stops, prevents or reduces the frequency, rate or extent of miRNA metabolic process.

Identifier: GO:2000629
Synonyms: negative regulation of microRNA metabolic process
Parent terms: is a negative regulation of RNA metabolic process; is a regulation of miRNA metabolic process
Regulates: negatively regulates miRNA metabolic process
Aspect: biological process
Evidence codes: IMP mutant phenotype

Genes annotated directly (1):
- mei-P26 (meiotic P26): involved in, IMP PMID:18528333
